# TG(18:0/18:1(9Z)/20:2n6)

Organism: Homo sapiens
Source: Harmonizome dataset HMDB Metabolites of Enzymes
Set type: metabolite
Association: protein-metabolite associations by manual literature curation
Measurement: association by literature curation

Genes (34):
- APOA1 (apolipoprotein A1)
- APOA4 (apolipoprotein A4)
- APOA5 (apolipoprotein A5)
- APOB (apolipoprotein B)
- APOC3 (apolipoprotein C3)
- APOE (apolipoprotein E)
- CD36 (CD36 molecule (CD36 blood group))
- CEL (carboxyl ester lipase)
- CES1 (carboxylesterase 1)
- CETP (cholesteryl ester transfer protein)
- CPT1A (carnitine palmitoyltransferase 1A)
- CPT1B (carnitine palmitoyltransferase 1B)
- CPT2 (carnitine palmitoyltransferase 2)
- DGAT1 (diacylglycerol O-acyltransferase 1)
- DGAT2 (diacylglycerol O-acyltransferase 2)
- LIPA (lipase A, lysosomal acid type)
- LIPC (lipase C, hepatic type)
- LIPE (lipase E, hormone sensitive type)
- LIPF (lipase F, gastric type)
- LIPG (lipase G, endothelial type)
- LPL (lipoprotein lipase)
- MGLL (monoglyceride lipase)
- MOGAT1 (monoacylglycerol O-acyltransferase 1)
- MOGAT2 (monoacylglycerol O-acyltransferase 2)
- MOGAT3 (monoacylglycerol O-acyltransferase 3)
- MTTP (microsomal triglyceride transfer protein)
- P4HB (prolyl 4-hydroxylase subunit beta)
- PLB1 (phospholipase B1)
- PNLIP (pancreatic lipase)
- PNLIPRP1 (pancreatic lipase related protein 1)
- PNLIPRP2 (pancreatic lipase related protein 2 (gene/pseudogene))
- PNPLA3 (patatin like domain 3, 1-acylglycerol-3-phosphate O-acyltransferase)
- PNPLA4 (patatin like domain 4, phospholipase and triacylglycerol lipase)
- SLC27A1 (solute carrier family 27 member 1)

Link: http://www.hmdb.ca/metabolites/HMDB44952
